Organism: Homo sapiens
Source: miEAA, GO Annotations indirect mature

microRNAs (87):
hsa-miR-6881-3p, hsa-miR-4635, hsa-miR-3915, hsa-miR-99a-5p, hsa-miR-6806-5p, hsa-miR-5704, hsa-miR-6888-5p, hsa-miR-628-5p, hsa-miR-92b-3p, hsa-miR-1224-5p, hsa-miR-8055, hsa-miR-627-3p, hsa-miR-5699-3p, hsa-miR-30d-5p, hsa-miR-3164, hsa-miR-30b-5p, hsa-miR-7110-3p, hsa-miR-4723-3p, hsa-miR-92a-3p, hsa-miR-378a-5p, hsa-miR-1267, hsa-miR-1288-5p, hsa-miR-222-3p, hsa-miR-15a-3p, hsa-miR-4478,
hsa-miR-5680, hsa-miR-26a-1-3p, hsa-miR-33a-3p, hsa-miR-203b-3p, hsa-miR-574-5p, hsa-miR-506-5p, hsa-miR-4689, hsa-miR-7855-5p, hsa-miR-6780a-3p, hsa-miR-129-5p, hsa-miR-3934-5p, hsa-miR-6817-3p, hsa-miR-132-3p, hsa-miR-3674, hsa-miR-578, hsa-miR-18a-3p, hsa-miR-1304-5p, hsa-miR-431-5p, hsa-miR-149-5p, hsa-miR-7158-3p, hsa-miR-6731-3p, hsa-miR-4421, hsa-miR-3183, hsa-miR-30a-5p, hsa-miR-3929,
hsa-miR-6790-3p, hsa-miR-367-5p, hsa-miR-6858-5p, hsa-miR-3150b-3p, hsa-miR-4762-5p, hsa-miR-1295b-3p, hsa-miR-125a-3p, hsa-miR-4753-3p, hsa-miR-130b-5p, hsa-miR-5701, hsa-miR-4717-5p, hsa-miR-6878-3p, hsa-miR-10a-5p, hsa-miR-7111-3p, hsa-miR-892c-5p, hsa-miR-26a-2-3p, hsa-miR-6769b-3p, hsa-miR-640, hsa-miR-764, hsa-miR-30c-5p, hsa-miR-4438, hsa-miR-6744-3p, hsa-miR-6873-3p, hsa-miR-26b-5p, hsa-miR-4680-5p,
hsa-miR-4757-5p, hsa-miR-4784, hsa-miR-203a-3p, hsa-miR-6821-3p, hsa-miR-4326, hsa-miR-6820-3p, hsa-miR-6867-5p, hsa-miR-526b-5p, hsa-miR-30e-5p, hsa-miR-124-3p, hsa-miR-3121-3p, hsa-miR-135b-3p

microRNA set: mercury ion binding (GO:0045340)
